ATAC complex (GO:0140672)
Rattus norvegicus, miEAA, GO Annotations indirect mature

microRNAs (1):
rno-miR-25-3p
